combined oxidative phosphorylation deficiency 43
Homo sapiens, GenCC gene-disease validity submissions

Identifier: MONDO:0030017

Genes (1):
- TIMM22 (translocase of inner mitochondrial membrane 22): limited (autosomal recessive, Ambry Genetics); limited (unknown, Labcorp Genetics (formerly Invitae)) PMID:30452684; limited (autosomal recessive, G2P) PMID:30452684
